Cell type: Intermediate monocyte, Blood
Species: Homo sapiens
Database: CellMarker 2.0
Cell Ontology: CL:0002393
Papers: Surface APRIL Is Elevated on Myeloid Cells and Is Associated with Disease Activity in Patients with Rheumatoid Arthritis. The Journal of rheumatology 2015 (PMID 25729037) | Sex Differences in Older Adults' Immune Responses to Seasonal Influenza Vaccination. Frontiers in immunology 2019 (PMID 30873150) | Increased Frequencies of Myeloid-Derived Suppressor Cells Precede Immunodiscordance in HIV-Infected Subjects. Frontiers in immunology 2020 (PMID 33240269) | Activated Platelets Convert CD14+CD16- Into CD14+CD16+ Monocytes With Enhanced FcγR-Mediated Phagocytosis and Skewed M2 Polarization. Frontiers in immunology 2021 (PMID 33488616) | Persistent Systemic Inflammation in Patients With Severe Burn Injury Is Accompanied by Influx of Immature Neutrophils and Shifts in T Cell Subsets and Cytokine Profiles. Frontiers in immunology 2021 (PMID 33584717) | Innate Immune Cytokine Profiling and Biomarker Identification for Outcome in Dengue Patients. Frontiers in immunology 2021 (PMID 34335578)
Tissue: Blood
Condition: normal

Marker genes (3):
- CD14 (CD14 molecule): experiment (PMID 25729037, 30873150, 33488616, 33584717, 34335578)
- FCGR3A (Fc gamma receptor IIIa): reported as CD16; experiment (PMID 25729037, 30873150, 33240269, 33488616, 33584717, 34335578)
- HLA-DR: experiment (PMID 30873150, 33240269)
